Rett syndrome
Mus musculus, miEAA, MNDR mature

microRNAs (420):
mmu-miR-383-5p, mmu-miR-412-5p, mmu-miR-302c-3p, mmu-miR-302d-3p, mmu-miR-345-5p, mmu-miR-300-3p, mmu-miR-344-3p, mmu-miR-214-3p, mmu-miR-101b-5p, mmu-miR-291a-5p, mmu-miR-3103-5p, mmu-miR-149-5p, mmu-miR-92b-3p, mmu-miR-3470a, mmu-let-7i-5p, mmu-miR-222-5p, mmu-miR-122-5p, mmu-miR-128-2-5p, mmu-miR-411-3p, mmu-miR-455-3p, mmu-miR-184-3p, mmu-miR-3475-3p, mmu-miR-370-3p, mmu-miR-199a-3p, mmu-miR-325-5p,
mmu-miR-291b-5p, mmu-miR-380-5p, mmu-miR-325-3p, mmu-miR-93-5p, mmu-miR-140-5p, mmu-miR-339-5p, mmu-miR-151-3p, mmu-miR-145a-5p, mmu-miR-341-3p, mmu-miR-425-3p, mmu-miR-98-5p, mmu-miR-542-3p, mmu-miR-375-3p, mmu-miR-183-5p, mmu-miR-329-3p, mmu-miR-369-5p, mmu-miR-27a-5p, mmu-miR-92b-5p, mmu-miR-877-5p, mmu-miR-379-3p, mmu-miR-770-5p, mmu-miR-24-3p, mmu-miR-28a-3p, mmu-miR-3085-3p, mmu-miR-23b-3p,
mmu-miR-384-3p, mmu-miR-322-5p, mmu-miR-377-3p, mmu-miR-340-3p, mmu-miR-101c, mmu-miR-381-3p, mmu-miR-344b-3p, mmu-miR-24-1-5p, mmu-let-7e-5p, mmu-miR-296-3p, mmu-miR-467b-5p, mmu-miR-34b-3p, mmu-miR-1839-5p, mmu-miR-148a-5p, mmu-miR-185-5p, mmu-miR-135b-5p, mmu-miR-29b-2-5p, mmu-miR-672-5p, mmu-miR-100-5p, mmu-miR-15b-5p, mmu-miR-34c-3p, mmu-miR-374b-5p, mmu-miR-18b-5p, mmu-miR-504-5p, mmu-miR-30d-5p,
mmu-miR-33-3p, mmu-miR-132-5p, mmu-miR-223-3p, mmu-miR-215-5p, mmu-miR-592-5p, mmu-miR-501-5p, mmu-miR-139-3p, mmu-miR-744-3p, mmu-miR-338-5p, mmu-miR-1943-5p, mmu-miR-294-3p, mmu-miR-30e-3p, mmu-let-7b-5p, mmu-miR-709, mmu-miR-148b-5p, mmu-miR-17-3p, mmu-miR-222-3p, mmu-miR-188-5p, mmu-miR-302b-3p, mmu-miR-142a-3p, mmu-miR-19a-3p, mmu-miR-351-5p, mmu-let-7a-5p, mmu-miR-326-3p, mmu-miR-541-5p,
mmu-miR-92a-3p, mmu-miR-1839-3p, mmu-miR-130b-5p, mmu-miR-30e-5p, mmu-let-7f-5p, mmu-miR-3061-5p, mmu-miR-374b-3p, mmu-miR-1969, mmu-miR-196b-5p, mmu-miR-1247-3p, mmu-miR-485-5p, mmu-miR-487b-3p, mmu-miR-127-3p, mmu-miR-144-3p, mmu-miR-497a-3p, mmu-miR-190a-5p, mmu-miR-449a-5p, mmu-miR-669o-3p, mmu-miR-1188-5p, mmu-let-7g-5p, mmu-miR-187-5p, mmu-miR-342-5p, mmu-miR-760-3p, mmu-miR-466p-3p, mmu-miR-26b-3p,
mmu-miR-30b-5p, mmu-miR-376a-5p, mmu-miR-103-3p, mmu-miR-7b-5p, mmu-miR-700-3p, mmu-miR-181c-5p, mmu-miR-488-3p, mmu-miR-16-5p, mmu-miR-1843b-3p, mmu-miR-369-3p, mmu-miR-361-5p, mmu-miR-1981-3p, mmu-miR-221-3p, mmu-miR-30c-5p, mmu-miR-544-3p, mmu-miR-335-5p, mmu-miR-128-3p, mmu-miR-466j, mmu-miR-411-5p, mmu-miR-324-3p, mmu-miR-30a-5p, mmu-miR-31-5p, mmu-miR-330-3p, mmu-miR-338-3p, mmu-miR-217-5p,
mmu-miR-1983, mmu-miR-134-5p, mmu-miR-690, mmu-miR-32-5p, mmu-miR-33-5p, mmu-miR-532-5p, mmu-miR-26a-5p, mmu-miR-196a-5p, mmu-miR-674-3p, mmu-miR-15a-5p, mmu-miR-212-3p, mmu-miR-34a-5p, mmu-miR-361-3p, mmu-miR-34b-5p, mmu-miR-99b-5p, mmu-miR-500-3p, mmu-miR-181a-1-3p, mmu-miR-135a-1-3p, mmu-miR-466a-3p, mmu-miR-671-5p, mmu-miR-22-3p, mmu-miR-669a-3p, mmu-miR-5128, mmu-miR-295-3p, mmu-miR-135a-2-3p,
mmu-miR-133b-3p, mmu-miR-130a-3p, mmu-miR-203-3p, mmu-miR-16-1-3p, mmu-miR-29c-3p, mmu-miR-29c-5p, mmu-miR-211-5p, mmu-miR-376a-3p, mmu-miR-101b-3p, mmu-miR-874-3p, mmu-miR-23a-3p, mmu-miR-425-5p, mmu-miR-146a-5p, mmu-miR-19b-3p, mmu-miR-212-5p, mmu-miR-551b-3p, mmu-miR-879-5p, mmu-miR-138-5p, mmu-miR-467a-3p, mmu-miR-296-5p, mmu-miR-142a-5p, mmu-miR-758-3p, mmu-miR-299a-5p, mmu-miR-434-5p, mmu-let-7d-5p,
mmu-miR-138-2-3p, mmu-miR-350-3p, mmu-miR-574-3p, mmu-miR-193a-5p, mmu-miR-292a-5p, mmu-miR-146b-5p, mmu-miR-541-3p, mmu-miR-29a-3p, mmu-miR-292a-3p, mmu-miR-181a-2-3p, mmu-miR-192-5p, mmu-miR-331-3p, mmu-miR-676-3p, mmu-miR-509-3p, mmu-miR-136-3p, mmu-miR-544-5p, mmu-miR-154-3p, mmu-miR-488-5p, mmu-miR-486a-3p, mmu-miR-208a-3p, mmu-miR-324-5p, mmu-miR-666-5p, mmu-miR-7b-3p, mmu-miR-124-3p, mmu-miR-34c-5p,
mmu-miR-668-3p, mmu-miR-409-3p, mmu-miR-365-3p, mmu-miR-1a-3p, mmu-miR-434-3p, mmu-miR-99a-5p, mmu-miR-467d-5p, mmu-miR-466f, mmu-miR-186-3p, mmu-miR-328-3p, mmu-miR-664-3p, mmu-miR-708-3p, mmu-miR-139-5p, mmu-miR-493-5p, mmu-miR-181d-5p, mmu-miR-598-3p, mmu-miR-151-5p, mmu-miR-29b-1-5p, mmu-miR-150-5p, mmu-miR-298-5p, mmu-miR-99a-3p, mmu-miR-129-1-3p, mmu-miR-24-2-5p, mmu-miR-376b-5p, mmu-miR-323-5p,
mmu-miR-10b-5p, mmu-miR-665-3p, mmu-miR-291a-3p, mmu-miR-376b-3p, mmu-miR-302a-5p, mmu-miR-379-5p, mmu-miR-27b-5p, mmu-miR-130b-3p, mmu-miR-30d-3p, mmu-miR-370-5p, mmu-miR-376c-3p, mmu-miR-136-5p, mmu-miR-770-3p, mmu-let-7c-2-3p, mmu-miR-204-5p, mmu-miR-193b-3p, mmu-miR-1264-5p, mmu-miR-206-3p, mmu-miR-382-3p, mmu-miR-181b-1-3p, mmu-miR-539-3p, mmu-miR-1249-3p, mmu-miR-3068-5p, mmu-miR-3070-5p, mmu-miR-20a-5p,
mmu-miR-195a-5p, mmu-miR-143-3p, mmu-miR-335-3p, mmu-miR-186-5p, mmu-miR-433-5p, mmu-miR-129-2-3p, mmu-miR-9-3p, mmu-miR-3078-3p, mmu-miR-106b-3p, mmu-miR-25-3p, mmu-miR-409-5p, mmu-miR-466d-3p, mmu-let-7c-5p, mmu-miR-132-3p, mmu-miR-191-5p, mmu-miR-7a-2-3p, mmu-miR-124-5p, mmu-miR-96-5p, mmu-miR-503-3p, mmu-miR-27a-3p, mmu-miR-125b-5p, mmu-miR-301a-3p, mmu-miR-423-5p, mmu-miR-744-5p, mmu-miR-153-3p,
mmu-miR-671-3p, mmu-miR-28a-5p, mmu-miR-221-5p, mmu-miR-873a-5p, mmu-miR-125b-2-3p, mmu-miR-29b-3p, mmu-miR-30b-3p, mmu-miR-431-5p, mmu-miR-142b, mmu-miR-322-3p, mmu-miR-497b, mmu-miR-362-5p, mmu-miR-7a-5p, mmu-miR-873a-3p, mmu-miR-433-3p, mmu-miR-448-3p, mmu-miR-323-3p, mmu-miR-181c-3p, mmu-miR-423-3p, mmu-miR-3066-5p, mmu-miR-199a-5p, mmu-miR-101a-5p, mmu-miR-293-5p, mmu-miR-410-3p, mmu-miR-17-5p,
mmu-miR-148a-3p, mmu-miR-666-3p, mmu-miR-495-3p, mmu-miR-194-5p, mmu-miR-135a-5p, mmu-miR-19b-2-5p, mmu-miR-1843a-5p, mmu-miR-532-3p, mmu-miR-451a, mmu-miR-27b-3p, mmu-miR-21a-5p, mmu-miR-218-2-3p, mmu-miR-130a-5p, mmu-miR-127-5p, mmu-miR-431-3p, mmu-miR-667-3p, mmu-miR-18a-5p, mmu-miR-7a-1-3p, mmu-miR-1198-5p, mmu-miR-3475-5p, mmu-miR-26b-5p, mmu-miR-22-5p, mmu-miR-187-3p, mmu-miR-155-5p, mmu-miR-3068-3p,
mmu-miR-380-3p, mmu-miR-9-5p, mmu-miR-378a-5p, mmu-miR-505-5p, mmu-miR-3083-5p, mmu-miR-346-5p, mmu-miR-140-3p, mmu-miR-497a-5p, mmu-miR-218-5p, mmu-miR-107-3p, mmu-miR-1981-5p, mmu-miR-3059-5p, mmu-miR-137-3p, mmu-miR-674-5p, mmu-miR-344d-3p, mmu-miR-106a-5p, mmu-miR-872-5p, mmu-miR-1929-5p, mmu-let-7a-1-3p, mmu-miR-15a-3p, mmu-miR-20b-5p, mmu-miR-148b-3p, mmu-miR-329-5p, mmu-miR-1843b-5p, mmu-miR-125a-5p,
mmu-miR-342-3p, mmu-miR-10a-5p, mmu-miR-337-5p, mmu-miR-130c, mmu-miR-344c-3p, mmu-miR-144-5p, mmu-miR-210-3p, mmu-miR-293-3p, mmu-miR-410-5p, mmu-miR-3084-5p, mmu-miR-106b-5p, mmu-miR-330-5p, mmu-miR-543-3p, mmu-miR-708-5p, mmu-miR-421-3p, mmu-miR-320-3p, mmu-miR-382-5p, mmu-miR-154-5p, mmu-miR-652-3p, mmu-miR-181a-5p, mmu-miR-340-5p, mmu-miR-677-5p, mmu-miR-302a-3p, mmu-miR-509-5p, mmu-miR-101a-3p,
mmu-miR-93-3p, mmu-miR-676-5p, mmu-miR-582-5p, mmu-miR-484, mmu-miR-145a-3p, mmu-miR-496a-3p, mmu-miR-29a-5p, mmu-let-7c-1-3p, mmu-miR-196a-1-3p, mmu-miR-485-3p, mmu-miR-300-5p, mmu-miR-1946b, mmu-miR-199b-5p, mmu-miR-181b-5p, mmu-miR-501-3p, mmu-miR-297a-5p, mmu-miR-700-5p, mmu-miR-384-5p, mmu-miR-152-3p, mmu-miR-182-5p
